# positive regulation of transporter activity (GO:0032411)

Organism: Homo sapiens
Source: miEAA, GO Annotations indirect mature

microRNAs (221):
hsa-let-7d-5p, hsa-miR-100-3p, hsa-miR-106a-3p, hsa-miR-1178-5p, hsa-miR-1180-3p, hsa-miR-1227-3p, hsa-miR-122b-3p, hsa-miR-124-3p, hsa-miR-1250-3p, hsa-miR-1252-5p, hsa-miR-125a-3p, hsa-miR-128-3p, hsa-miR-1285-3p, hsa-miR-129-1-3p, hsa-miR-129-2-3p, hsa-miR-1293, hsa-miR-1295b-5p, hsa-miR-1301-3p, hsa-miR-130b-5p, hsa-miR-133b, hsa-miR-142-3p, hsa-miR-1468-3p, hsa-miR-155-5p, hsa-miR-16-5p, hsa-miR-17-5p,
hsa-miR-183-3p, hsa-miR-185-3p, hsa-miR-1912-3p, hsa-miR-192-5p, hsa-miR-193a-3p, hsa-miR-196a-3p, hsa-miR-1976, hsa-miR-199a-3p, hsa-miR-199b-3p, hsa-miR-19a-3p, hsa-miR-19b-3p, hsa-miR-2052, hsa-miR-206, hsa-miR-21-3p, hsa-miR-2115-5p, hsa-miR-215-5p, hsa-miR-218-5p, hsa-miR-2681-5p, hsa-miR-26a-1-3p, hsa-miR-26a-2-3p, hsa-miR-27a-3p, hsa-miR-27b-3p, hsa-miR-29a-3p, hsa-miR-29b-3p, hsa-miR-29c-3p,
hsa-miR-302c-3p, hsa-miR-302c-5p, hsa-miR-30a-3p, hsa-miR-30c-1-3p, hsa-miR-30c-2-3p, hsa-miR-30d-3p, hsa-miR-30e-3p, hsa-miR-3121-5p, hsa-miR-3127-5p, hsa-miR-3129-5p, hsa-miR-3130-5p, hsa-miR-3143, hsa-miR-3153, hsa-miR-3180-5p, hsa-miR-3184-5p, hsa-miR-3187-5p, hsa-miR-3202, hsa-miR-320a-3p, hsa-miR-320b, hsa-miR-335-5p, hsa-miR-340-3p, hsa-miR-361-5p, hsa-miR-363-5p, hsa-miR-3646, hsa-miR-3650,
hsa-miR-365a-3p, hsa-miR-365b-3p, hsa-miR-3660, hsa-miR-3662, hsa-miR-3692-3p, hsa-miR-374a-3p, hsa-miR-374a-5p, hsa-miR-3918, hsa-miR-3919, hsa-miR-3926, hsa-miR-3940-3p, hsa-miR-3942-3p, hsa-miR-423-3p, hsa-miR-423-5p, hsa-miR-4258, hsa-miR-4287, hsa-miR-4302, hsa-miR-4436b-3p, hsa-miR-4452, hsa-miR-4469, hsa-miR-4482-5p, hsa-miR-4483, hsa-miR-450a-1-3p, hsa-miR-450b-5p, hsa-miR-4526,
hsa-miR-4533, hsa-miR-4632-5p, hsa-miR-4639-5p, hsa-miR-4641, hsa-miR-4660, hsa-miR-4667-3p, hsa-miR-4668-5p, hsa-miR-4670-3p, hsa-miR-4675, hsa-miR-4684-5p, hsa-miR-4685-3p, hsa-miR-4699-3p, hsa-miR-4722-3p, hsa-miR-4724-3p, hsa-miR-4734, hsa-miR-4738-5p, hsa-miR-4741, hsa-miR-4753-3p, hsa-miR-4756-3p, hsa-miR-4768-5p, hsa-miR-4769-3p, hsa-miR-4778-5p, hsa-miR-4793-3p, hsa-miR-4797-5p, hsa-miR-4803,
hsa-miR-484, hsa-miR-486-3p, hsa-miR-488-5p, hsa-miR-5047, hsa-miR-508-5p, hsa-miR-5186, hsa-miR-5189-3p, hsa-miR-5189-5p, hsa-miR-520a-5p, hsa-miR-520f-3p, hsa-miR-525-5p, hsa-miR-541-3p, hsa-miR-548aj-5p, hsa-miR-548aw, hsa-miR-548c-3p, hsa-miR-548f-5p, hsa-miR-548g-5p, hsa-miR-548x-5p, hsa-miR-552-3p, hsa-miR-5571-5p, hsa-miR-5586-3p, hsa-miR-5591-3p, hsa-miR-5681a, hsa-miR-5682, hsa-miR-5692a,
hsa-miR-570-3p, hsa-miR-574-3p, hsa-miR-576-3p, hsa-miR-596, hsa-miR-6079, hsa-miR-6085, hsa-miR-612, hsa-miR-613, hsa-miR-6134, hsa-miR-616-3p, hsa-miR-624-3p, hsa-miR-636, hsa-miR-648, hsa-miR-6507-5p, hsa-miR-6512-3p, hsa-miR-654-5p, hsa-miR-660-3p, hsa-miR-661, hsa-miR-671-5p, hsa-miR-6716-5p, hsa-miR-6719-3p, hsa-miR-6720-5p, hsa-miR-6727-3p, hsa-miR-6730-3p, hsa-miR-6731-5p,
hsa-miR-6733-5p, hsa-miR-6735-5p, hsa-miR-6739-5p, hsa-miR-6743-3p, hsa-miR-6745, hsa-miR-6747-3p, hsa-miR-6748-5p, hsa-miR-6756-5p, hsa-miR-6759-3p, hsa-miR-6766-5p, hsa-miR-6769a-5p, hsa-miR-6769b-5p, hsa-miR-6771-3p, hsa-miR-6782-3p, hsa-miR-6788-5p, hsa-miR-6809-3p, hsa-miR-6813-5p, hsa-miR-6817-5p, hsa-miR-6827-3p, hsa-miR-6832-3p, hsa-miR-6833-3p, hsa-miR-6849-3p, hsa-miR-6850-3p, hsa-miR-6860, hsa-miR-6867-3p,
hsa-miR-6871-3p, hsa-miR-6871-5p, hsa-miR-6873-5p, hsa-miR-6878-5p, hsa-miR-6879-5p, hsa-miR-6895-5p, hsa-miR-7106-5p, hsa-miR-7113-3p, hsa-miR-7151-3p, hsa-miR-759, hsa-miR-766-3p, hsa-miR-7702, hsa-miR-7703, hsa-miR-7843-5p, hsa-miR-7974, hsa-miR-8085, hsa-miR-873-5p, hsa-miR-92a-2-5p, hsa-miR-92a-3p, hsa-miR-939-3p, hsa-miR-9500
